Relations of Homo sapiens CYBRD1 in MSigDB transcription factor motif sets, through Pathway Commons

CYBRD1 has its expression controlled by MAZ.